GO term: GPI anchored protein biosynthesis
Species: Drosophila melanogaster
Database: Gene Ontology annotations
Description: Any process leading to the post-translational modification of a protein with a GPI anchor to achieve full functional capacity of the protein.
Identifier: GO:0180046
Parent terms: is a protein maturation
Child terms with annotated genes: GPI anchor biosynthetic process (31); attachment of GPI anchor to protein (5); GPI anchor remodelling (4)
Aspect: biological process
Evidence codes: IBA biological aspect of ancestor; IMP mutant phenotype

Genes annotated directly (4):
- GAA1 (Glycosylphosphatidylinositol anchor attachment 1): involved in, IMP PMID:23250212
- PGAP3 (Post-GPI attachment to proteins 3): involved in, IBA
- PIG-S (Phosphatidylinositol glycan anchor biosynthesis class S): involved in, IMP PMID:23250212
- PIG-U (Phosphatidylinositol glycan anchor biosynthesis class U): involved in, IMP PMID:23250212

Further genes annotated to more specific terms (30):
Arv1, CG13978, CG15880, CG4907, CG5342, CG6790, CG7990, Mppe, PGAP1, PGAP2, PGAP5, PIG-A, PIG-B, PIG-C, PIG-F, PIG-G, PIG-H, PIG-K, PIG-L, PIG-M, PIG-N, PIG-O, PIG-P, PIG-Q, PIG-T,
PIG-V, PIG-Wa, PIG-Wb, PIG-X, PIG-Z
